Organism: Homo sapiens
Source: Enrichr library Rare Diseases AutoRIF Gene Lists
Set type: genes associated with a disease
Resource: https://amp.pharm.mssm.edu/geneshot/

Genes (119):
ABO, ACE, AFP, AGA, AHR, APP, AQP4, ARC, ATM, BAD, BCR, BID, BORA, C2, C3, C4B, CA2, CAD, CAST, CCL2, CCL5, CCR5, CD14, CD163, CD19,
CD1A, CD27, CD34, CD38, CD4, CD68, CD69, CD80, CD83, CD86, CFP, CHAT, CHIA, CIC, CPD, CRP, CXCL10, CXCL13, DAO, DSP, DST, ECD, EPCAM, ERG, F2,
FES, FH, GAA, GAL, GAN, GPI, HIRA, HLA-B, HP, ICAM1, IK, IL10, IL17C, IL6, INVS, ITCH, ITPA, KIN, KIT, KY, LAT, LEPR, MAK, MAL, MARCO,
MARS1, MBP, MIF, MIP, MLN, MSC, MSN, MYD88, NMS, NODAL, NOTO, OMP, OSCAR, PALM, PAM, PIP, POLE, POR, PREP, PRKN, REN, RHO, RPE, SELL, SMS,
SPR, SRI, STAR, STS, TANK, TAP1, TG, TLR1, TLR2, TLR4, TLR5, TNF, TPR, TRO, TST, TTPA, UBC, VIP, VIT

Gene set: Bejel
